# DIC in newborn

Organism: Homo sapiens
Source: Rat Genome Database disease ontology annotations
Evidence codes: IEP expression pattern

Genes annotated directly (1):
- F3 (coagulation factor III, tissue factor): IEP PMID:34246626

Identifier: DOID:11246
Synonyms: disseminated intravascular coagulation in newborn
Parent terms: is a disseminated intravascular coagulation
